Relations of Homo sapiens RLN1 in curated interaction databases, through Pathway Commons

RLN1 interacts with ADAM17 (BioGRID) [PMID 33961781]; ADAM21 (BioGRID) [PMID 33961781]; ADAMTS2 (BioGRID) [PMID 33961781]; ARSB (BioGRID) [PMID 33961781]; ARSK (BioGRID) [PMID 33961781]; ART5 (BioGRID) [PMID 33961781]; BCHE (BioGRID) [PMID 33961781]; CACNA2D1 (BioGRID) [PMID 33961781]; CACNA2D2 (BioGRID) [PMID 33961781]; CD109 (BioGRID) [PMID 33961781]; CERCAM (BioGRID) [PMID 33961781]; CHRNA5 (BioGRID) [PMID 33961781]; CHST10 (BioGRID) [PMID 33961781]; CHST12 (BioGRID) [PMID 33961781]; CLN5 (BioGRID) [PMID 33961781]; CNTNAP3 (BioGRID) [PMID 33961781]; CNTNAP3B (BioGRID) [PMID 33961781]; COL14A1 (BioGRID) [PMID 33961781]; COL6A1 (BioGRID) [PMID 33961781]; COL6A2 (BioGRID) [PMID 33961781]; CPE (BioGRID) [PMID 33961781]; CRLF1 (BioGRID) [PMID 33961781]; CTSF (BioGRID) [PMID 33961781]; DCAF11 (BioGRID) [PMID 33961781]; E2F1 (BIND) [PMID 12808131].
RLN1 interacts with ECE1 (BioGRID) [PMID 33961781]; ECEL1 (BioGRID) [PMID 33961781]; EDEM1 (BioGRID) [PMID 33961781]; EDEM2 (BioGRID) [PMID 33961781]; EOGT (BioGRID) [PMID 33961781]; EPHA6 (BioGRID) [PMID 33961781]; FUT11 (BioGRID) [PMID 33961781]; GALNS (BioGRID) [PMID 33961781]; GALNT18 (BioGRID) [PMID 33961781]; GAS6 (BioGRID) [PMID 33961781]; GCNT1 (BioGRID) [PMID 33961781]; GLB1L (BioGRID) [PMID 33961781]; GOLGA6L9 (IntAct/BioGRID) [PMID 32296183]; GPC3 (BioGRID) [PMID 33961781]; GULP1 (BioGRID) [PMID 33961781]; GUSB (BioGRID) [PMID 33961781]; HFE (BioGRID) [PMID 33961781]; HS3ST1 (BioGRID) [PMID 33961781]; INSR (BioGRID) [PMID 33961781]; ITGA4 (BioGRID) [PMID 33961781]; ITGA7 (BioGRID) [PMID 33961781]; ITIH2 (BioGRID) [PMID 33961781]; LAMB2 (BioGRID) [PMID 33961781]; LARGE1 (BioGRID) [PMID 33961781]; LARGE2 (BioGRID) [PMID 33961781].
RLN1 interacts with LGMN (BioGRID) [PMID 33961781]; LMLN (BioGRID) [PMID 33961781]; LRIG1 (BioGRID) [PMID 33961781]; LRIG2 (BioGRID) [PMID 33961781]; LRIG3 (BioGRID) [PMID 33961781]; LRP1B (BioGRID) [PMID 33961781]; MAN1A1 (BioGRID) [PMID 33961781]; MANBA (BioGRID) [PMID 33961781]; MAX (BIND) [PMID 12808131]; MICU1 (BioGRID) [PMID 33961781]; MID2 (IntAct/BioGRID) [PMID 32296183]; MYC (BIND) [PMID 12808131]; NAAA (BioGRID) [PMID 33961781]; NAGA (BioGRID) [PMID 33961781]; NAGLU (BioGRID) [PMID 33961781]; NDST1 (BioGRID) [PMID 33961781]; NLGN2 (BioGRID) [PMID 33961781]; NLN (BioGRID) [PMID 33961781]; NMU (BioGRID) [PMID 33961781]; NUCB1 (BioGRID) [PMID 33961781]; OS9 (BioGRID) [PMID 33961781]; P3H3 (BioGRID) [PMID 33961781]; P3H4 (BioGRID) [PMID 33961781]; PCYOX1L (BioGRID) [PMID 33961781]; PDGFC (BioGRID) [PMID 33961781].
RLN1 interacts with PLXNA2 (BioGRID) [PMID 33961781]; PLXNB2 (BioGRID) [PMID 33961781]; POGLUT1 (BioGRID) [PMID 33961781]; PON2 (BioGRID) [PMID 33961781]; PPT2 (BioGRID) [PMID 33961781]; PROS1 (BioGRID) [PMID 33961781]; RLN2 (BioGRID) [PMID 33961781]; RTL8C (BioGRID) [PMID 33961781]; RXFP1 (HPRD) [PMID 11809971]; SEL1L3 (BioGRID) [PMID 33961781]; SEMA6A (BioGRID) [PMID 33961781]; SORL1 (BioGRID) [PMID 33961781]; SUSD1 (BioGRID) [PMID 33961781]; TAF5L (BioGRID) [PMID 33961781]; TAFAZZIN (BioGRID) [PMID 33961781]; TIMP3 (BioGRID) [PMID 33961781]; TRAPPC1 (BioGRID) [PMID 33961781]; TRIM32 (BioGRID) [PMID 33961781]; TUBB3 (BioGRID) [PMID 33961781]; VWDE (BioGRID) [PMID 33961781].